Organism: Homo sapiens
Source: Harmonizome dataset Pathway Commons Protein-Protein Interactions
Set type: interacting protein
Association: protein-protein associations from low-throughput or high-throughput protein-protein interaction data
Measurement: association by data aggregation

Genes (13):
- CSNK2A2 (casein kinase 2 alpha 2)
- FER (FER tyrosine kinase)
- ERBB3 (erb-b2 receptor tyrosine kinase 3)
- CTNND2 (catenin delta 2)
- ERBB4 (erb-b2 receptor tyrosine kinase 4)
- CSNK2B (casein kinase 2 beta)
- EGFR (epidermal growth factor receptor)
- PTPN1 (protein tyrosine phosphatase non-receptor type 1)
- SRC (SRC proto-oncogene, non-receptor tyrosine kinase)
- CTNND1 (catenin delta 1)
- FYN (FYN proto-oncogene, Src family tyrosine kinase)
- ERBB2 (erb-b2 receptor tyrosine kinase 2)
- CSNK2A1 (casein kinase 2 alpha 1)

Set: PCDH15
protocadherin-related 15. This gene is a member of the cadherin superfamily. Family members encode integral membrane proteins that mediate calcium-dependent cell-cell adhesion. It plays an essential role in maintenance of normal retinal and cochlear function. Mutations in this gene result in hearing loss and Usher Syndrome Type IF (USH1F). Extensive alternative splicing resulting in multiple isoforms has been observed in the mouse ortholog. Similar alternatively spliced transcripts are inferred to occur in human, and additional variants are likely to occur. [provided by RefSeq, Dec 2008] (NCBI Entrez Gene Database, 65217)
Link: http://www.ncbi.nlm.nih.gov/gene/65217
